synaptic vesicle priming
Canis lupus familiaris, Gene Ontology annotations

A process that converts synaptic vesicles to a state of competence for calcium triggered fusion with the active zone membrane by bringing the two membranes into very close proximity. Priming typically (but not always) occurs after docking (Jahn and Fasshauer, 2012). Primed vesicles are also capable of spontaneously fusing with the active zone membrane.

Identifier: GO:0016082
Parent terms: is a protein-containing complex assembly; is a exocytic process; part of synaptic vesicle exocytosis
Aspect: biological process
Evidence codes: IBA biological aspect of ancestor; IEA electronic annotation

Genes annotated directly (2):
- RIMS1 (regulating synaptic membrane exocytosis 1): involved in, IBA
- RIMS2 (regulating synaptic membrane exocytosis 2): involved in, IBA

Genes annotated directly: involved in, IEA (7):
- A0A8I3RTL1
- CADPS2 (calcium dependent secretion activator 2)
- NAPA (NSF attachment protein alpha)
- RPH3A (rabphilin 3A)
- SNAP25 (synaptosome associated protein 25)
- SNAP47 (synaptosome associated protein 47)
- UNC13B (unc-13 homolog B)

Genes annotated directly: involved in, IBA; IEA (7):
UNC13C, SNCA, OTOF, SNAP29, SV2A, UNC13A, SNAP23
